# COMPLEMENT C3 AND C4 LEVELS

Organism: Homo sapiens
Source: Enrichr library GWAS Catalog 2025
Set type: genes mapped to variants associated with a trait
Resource: https://www.ebi.ac.uk/gwas

Genes (9):
C3, C4A, CFH, CFHR1, CFHR3, HLA-A, HLA-C, HLA-DQB1, HLA-DRA
